# tubulin N-terminal-methionine acetyltransferase activity

Organism: Drosophila melanogaster
Source: Gene Ontology annotations
Aspect: molecular function
Evidence codes: IBA biological aspect of ancestor; IDA direct assay; IEA electronic annotation

Catalysis of the reaction: acetyl-CoA + N-terminal L-methionyl-[tubulin] = CoA + H+ + N-terminal N(alpha)-acetyl-L-methionyl-[tubulin]. The N-terminus of both alpha- and beta-tubulin are acetylated.

Genes annotated directly (1):
- Mnat9 (microtubule-associated Nat9): enables, IDA PMID:33479178; IEA; IBA

Identifier: GO:0120519
Synonyms: tubulin N-terminal N-acetyltransferase activity
Parent terms: is a protein-N-terminal amino-acid acetyltransferase activity
